Organism: Mus musculus (genes given as human orthologs)
Source: Harmonizome dataset Allen Brain Atlas Adult Mouse Brain Tissue Gene Expression Profiles
Set type: tissue
Association: gene-tissue associations by differential expression of gene across tissues
Measurement: gene expression by in situ hybridization

High expression (534):
LYPD4, ELAVL2, CYGB, RBM3, SLC39A7, SS18L2, PIDD1, FLII, S100A13, EGFLAM, ADIPOR1, HAS1, NAXE, KLF14, CC2D1B, PCYOX1L, NAGLU, MAOA, DTNB, BTBD2, AKTIP, RABEP1, AHCYL2, LTAP1, TMEM102,
SALL4, LRRC3C, GPX4, HCFC1R1, CHRNG, LLGL1, RPS4Y1, TEX56P, CYSRT1, PHF1, EPHB2, RAB5A, IKBIP, BRI3, SLC6A2, RPAIN, CLIC3, OSTF1, MNX1, TNKS, PLAA, SLC31A1, ING3, EMX2, FGD1,
ZCCHC2, DDX49, KCNJ1, FOXF1, TMEM151B, FAABTP, TSPAN12, DIP2A, IL7R, SQLE, RNF34, MYCT1, SLC37A4, POM121L2, MUS81, SEM1, ST8SIA1, MRE11, UBE2U, B2M, RERE, NFATC2, TSSK1B, FUT9, ZNF449,
C5orf15, CUL4B, PRDX1, INSC, CBFB, FMC1, SYTL1, NPLOC4, ATP5PO, CENATAC, PIM2, FITM2, EIF4G2, HADHB, PABPC1L, MOXD1, RAB33B, WWOX, RMP64, SOSTDC1, TMEM106A, LRRC71, SMCO2, SCAMP5, CCDC169-SOHLH2,
GDPD1, PJVK, SCML4, ALG10, LPCAT2, ALKBH6, PRR14L, NR1H2, ATF4, WDFY2, RPS18, HSPBAP1, PCOLCE2, ZIK1, MSANTD3, MMP28, STBD1, MRPL22, GZMH, OCEL1, RUVBL2, MARF1, CEP295, ATG4B, DCAF15,
ARRB2, EXOC2, CHPF, PLEKHS1, GNPNAT1, KDM6B, COXFA4L2, SMAD6, GOT2, ELOVL7, RNF19A, SLC29A2, PYROXD2, NDUFAF7, SHISA5, CACYBP, GIP, TENT4A, SPATA4, MRPL10, CIMAP2, SLC36A1, NICN1, MPLKIP, F5,
WDFY3, PARD6A, WDR44, ALDH2, TALDO1, LGMN, LRAT, RP1, ZNF169, LARP4, RPL7, ITGAX, WTAP, EMB, RPGRIP1L, C16orf78, VWCE, CIAPIN1, TBC1D9, MTO1, CERS1, PPP3CC, IL12A, MRPL34, STK24,
CLK3, SMAD9, MUC5B, NUP54, OVCH2, CEP85, PSME4, RPA2, CDR2L, ICE2, NDUFC1, BPNT1, S100A1, PCBD1, LARP4B, PTH, KLK10, TXNL4A, PYGL, NSD2, KLK14, MYO6, PROP1, PEBP1, CCDC34,
LZTS2, AK1, HEATR5A, FYTTD1, APEX1, SLC5A2, MUTYH, CENPC, TRIM72, LRRC26, AEN, PLIN3, RGL2, ATP11A, HINT3, C8orf82, TMPRSS15, RLIM, MAP3K4, PPP2R2D, MMP13, SHKBP1, BSG, DNER, NDUFAF5,
CST3, TMEM135, NAP1L4, TBKBP1, RPL13, SQSTM1, DDX28, PIKFYVE, MRPL51, OSTN, CCDC66, CCDC38, GPATCH11, ARB2A, PHEX, SLC16A1, SH3BGRL, RNF223, CCDC14, SCRN1, DBI, TTC23L, DPM2, KATNIP, ZFP30,
CDV3, BICD2, P2RY13, SEC14L4, CASP14, DEXI, RGN, ETFB, RBPMS, DYNLT1, BBS2, ESRRB, ESRRG, TTC1, MAP1LC3A, CDX4, WLS, KIF2B, PEX2, FBXO5, KL, PRKAR2A, METAP1, DPYSL3, SGMS2,
SLC24A5, S100A14, NDUFA8, ETF1, QRSL1, DNM1, METTL16, SLC25A27, TIMM10, ARHGEF11, SMC1A, NDUFA3, KANSL3, TTC16, MON1A, PCM1, EIF3A, SAT1, COX17, PIGQ, EIF4E2, KIF22, KCNIP4, APOBEC2, CPD,
PAIP2, SMIM14, SERF2, RGS13, QTGAL, OGG1, ACADL, SCGB3A1, VGLL1, OGDH, SIRT2, SLC29A4, EPM2A, C9orf72, CPT1A, SPRY4, USP35, DIAPH1, FAM81B, LBH, PRDM16, CYREN, KRT12, SCRN2, POLR2M,
FCHSD2, ITGA9, CHPF2, UGT8, ZNF367, KLHL38, CKB, FHAD1, CFL2, LAMP1, SIN3A, ODF1, BEAN1, HSPE1, ABHD12, FNDC5, HSP90B1, TIMM21, LATS1, LPP, LAMTOR3, INHBB, NOXRED1, TMEM253, CFAP70,
RBP1, UBE2R2, DCUN1D1, SYNGR2, RASSF4, FAM229B, MOB1B, LRRC27, DBH, TMEM72, NUB1, TBCD, PRXL2A, SCRT2, MVB12A, CLCA4, TPH1, ZBTB42, SMAD7, THRAP3, TIMM8A, CTSC, NOM1, TNPO1, ARL6IP6,
SNORC, ZUP1, SLC9D1, ANO10, ATP6V1G3, RIOX1, KCNK6, IGFBP2, RADX, LARGE2, DCUN1D5, NFAT5, NME2, NDE1, MYO1D, EEA1, ITGB4, ARHGAP23, RPS6, ARHGAP15, TDP2, RWDD1, ID3, ZSCAN26, SIX6,
RECQL, EDA2R, UGT1A6, PSIP1, ALKBH5, ALS2, ATL2, EFCC1, GLRX3, SMIM7, USP6NL, DBX1, INPP5D, SUDS3, RDH5, TECRL, ATP6V1F, PPA1, GPAT4, TCHP, PPIA, IFT43, POGLUT1, PTRHD1, ACY3,
LYRM1, USP34, CLIC1, THEM5, EMC4, WASF3, MAX, TMCO6, SENP5, COPG1, PTK6, KCTD8, LOC100132146, SLC18A2, ALG1, DAB2, HNRNPR, BMP6, CCDC42, SCAMP1, MRS2, MAPKBP1, FABP2, TRIM47, LRRC1,
POLH, PLXNA1, NOG, C16orf54, CD63, EIF5B, TSNAXIP1, MRPS7, PRDX5, IRGQ, KIF2A, NOD1, UBL3, SCO1, ZNF174, TXLNG, IGSF6, RCBTB1, RAP1GAP2, CLIC6, BICDL1, F13A1, RO60, ACTG2, BAP1,
TRIM36, DRC2, RAC3, NDUFB4, ARHGEF39, TRIM23, LRRC14B, NIPBL, FAM91A1, UQCR10, TMEM237, MRPL16, ACAT2, HCCS, TAF1C, CFAP107, IFTAP, ACP1, C1QTNF5, TBC1D8B, RRN3, HPRT1, SIGLEC8, EPPK1, SCRIB,
FLT4, MAGED1, PAPSS1, TRIM14, FANCM, ATXN10, MED30, WDR59, TTC23, CFAP57, TYSND1, HMBOX1, OVGP1, FGF18, SHISAL2B, NFE2L1, APOO, RWDD4, SPACA3, TPT1, C5orf63, NDUFB10, SH3BGRL2, NAALAD2, GPR107,
NDRG1, ZNF526, MSRB3, TIMM44, DMXL1, PCYT1A, KRT28, ARL4C, MIGA1

Low expression (465):
MBL2, ZNF786, PARD6B, EDDM3B, TRPM6, COL22A1, CST11, TNFAIP2, TMEM248, BNIP2, ITGA11, ARHGAP19, SEC63, LMO1, PGM2, CD300LB, C1D, FJX1, IL34, ZNF623, CWC15, PPP2CA, MED7, CD86, LRRC45,
TRIB3, MIMS2, NOC2L, GTF3C5, SGIP1, BSPRY, PSAPL1, NEMP1, ARF3, PYGM, SURF6, UCMA, ILF2, SENP3, NT5C2, CD38, SLC49A4, FCER2, TENT5D, POLR2C, EPCAM, BNC1, CIAO3, TRPV1, TAAR6,
ARPP21, NPY1R, CDC14B, SEMA4D, CATSPERZ, FHL5, CNGA1, RBL1, ARR3, XIRP1, C1QTNF9B, AADAT, CINP, GABRA5, NUDT16, CYP21A2, MB, DNASE1L3, ARHGEF25, RNF167, ABHD12B, LSM6, PLAC1, SMC4, ACVR2B,
RASSF1, GNPAT, LRRC40, ASB6, OR8H1, TMEM89, TWF2, FOXD1, BHLHE40, ADAM29, REG3G, MIOS, SZRD1, MAPK1, LPAR5, CLSPN, MID1, ESPL1, CD163, ASXL3, CRY2, ASB2, ADAM12, SMTN, CIMAP1A,
SLTM, RBM19, SMPD4, ADAM10, IFI35, NFATC2IP, ZFP3, MTHFR, MKLN1, VIP, LANCL2, FIGLA, UBE2G2, RWDD2B, DYRK1A, EMC2, NAA16, RNASE13, PRG2, RMND1, CRNKL1, BPIFB3, DERA, SERPINB12, CXCL13,
PRPF3, TMEM185B, MUC15, SUSD5, MYOZ1, PNMT, BCL2L2, ASIC3, NLRX1, HOXA4, HOXA3, CDK1, PDE3B, AURKC, SMYD1, MCM3, CHAC2, WDR91, LHFPL2, PLEK2, ARID3B, ZDHHC5, SFXN2, MYBPC2, CCL24,
SLC47A1, ABI1, ULBP1, MANSC4, ATF7, IFT56, SSPN, CD80, ASIC4, RORB, ERCC8, CDC42EP5, GBX1, TMEM240, PKP4, RLBP1, BMP2, CD300LD, TLR9, GASK1B, PTPRT, NADSYN1, OR13A1, ASB15, UTP4,
AP5M1, ASPN, COL19A1, FBXL6, ANKMY2, BAZ1B, RAG1, PRSS50, DSC3, DCLRE1C, SH3BP5, KLHL10, BTG4, EFTUD2, VPS11, SSH2, P2RY12, ADCY4, CCIN, PRKAR2B, CCN3, AIMP2, NTSR2, FOXL1, LRWD1,
MTERF4, PTRH2, HEATR1, CDKL5, F2RL2, PLSCR1, TGFB1I1, SETD2, LYSET, PRDM9, MGAT1, RNPS1, FBLIM1, TXNRD2, SHMT1, SLC44A3, IL2RB, PIK3R5, CRISP2, FHIT, TRAK2, MEIS3, SNAI2, FREY1, HNF4A,
ANKRD13C, VSIR, GABRB1, SLA2, DNTT, EFNA2, SLC4A11, KAT7, CYP1A1, PTH2R, FRAT1, TGFB1, PIP5K1A, SAA2-SAA4, LCN2, UTP15, OTUD6A, ADAM21, ADAMTS20, KLHL5, CDC42EP2, POT1, AP3B1, ARMC12, POMK,
CREB5, ZFP64, ZFP42, ANGPT2, TMEM245, KCNQ4, ADA, LRRC25, LRIT2, GRIN1, C11orf24, FOS, FRAS1, CCNB1, SINHCAF, ZFYVE1, RNF111, MRPS31, HPX, KIFAP3, MANSC1, MRNIP, SNRPD2, ALX1, RNF138,
GJB2, ARHGEF16, DCTPP1, PTX3, KRT7, NATD1, ARX, ARNT, CALHM5, RNFT2, GPR142, ATP11B, IFT70A, CLEC12A, SLC35F2, ANAPC13, PLPP7, NLRP5, IGSF8, TNRC6B, ASCL2, CD320, EIF4ENIF1, ACKR2, NXPH2,
TLX1, TNFRSF19, CA3, RAB27A, NME3, CASP7, FMO1, NVL, RTN4RL1, NFYB, CHST9, KCNB1, CCSER1, AMELY, KDM4B, P3H3, FBXO8, KDM8, DUT, REEP3, BMP4, DCPH1, CD300E, SLPI, COMMD3-BMI1,
PCDHA10, FLI1, SLFN5, DIO2, NECTIN2, PELI1, CD19, GSTO2, ISX, RAD54L, GPATCH8, OR8D4, UQCRQ, MIXL1, ARPC1B, RNF144B, CNTN4, GBP7, DAXX, UGT2B10, ZNF488, PRSS23, TTC14, HGD, NR1I3,
PDIA3, DHFR, NKAPD1, ANKRD17, GNGT1, MEOX1, ULK3, PCDHA5, SVBP, ZNF467, ENOX1, SLCO2A1, AHRR, MYOCD, FAH, WASHC1, LY9, CERCAM, ABL2, CAV1, CDH23, KCNA5, SIGLEC1, GTF2H1, WIPF1,
EEFSEC, BCCIP, RAD9B, LINS1, KIAA1328, GNG12, SAP18, RNPC3, KRIT1, CNNM3, SLC35A1, B3GALT2, KLHL36, DYNC2H1, SPMAP2L, RAD51AP1, TFAP2E, TNFSF13, PARP9, CNGA4, NT5C, ARHGEF7, PCNA, OBI1, SMIM3,
GOLPH3L, ZSCAN20, KEL, LEF1, SYT5, GABRB3, ANXA13, CCDC117, RXFP3, IFIT1B, THAP1, CA8, PCDHA11, TOMM6, OIP5, STOM, IL20RB, UBE2E3, HTR1A, PARVG, GFPT2, KLK9, BDNF, EXOC7, QPCTL,
KANSL1, AURKA, ANKRD34A, SH3RF3, GDF15, CWH43, NDST1, CDRT4, FAM3C, MARCKSL1, APOA5, USP21, LOXL2, RDH10, FRZB, PPP1R21, CHRM4, EXD2, BTNL2, SMTNL2, NLRP2, LLGL2, BPIFB4, CD3E, ATP5PB,
RNF2, CEMIP2, SPMAP1, PELI3, MOSMO, MRPL27, VPS72, OSBPL3, SUN5, VASH1, CNIH3, WDR36, IL22RA1, NPY, CNN2

Set: isthmic vestibulocerebellar nucleus
